Organism: Schizosaccharomyces pombe
Source: Gene Ontology annotations
Aspect: cellular component
Evidence codes: IBA biological aspect of ancestor; IDA direct assay; IEA electronic annotation; IPI physical interaction

Genes annotated directly (7):
- arc1: part of, IDA PMID:10588653; IDA PMID:16087707; IPI PMID:16087707; IDA PMID:18640983; 2 more
- arc3: part of, IDA PMID:10588653; IDA PMID:16087707; IPI PMID:16087707; IDA PMID:18640983; 3 more
- arc4: part of, IDA PMID:10588653; IDA PMID:16087707; IPI PMID:16087707; IDA PMID:18640983; 2 more
- arc2: part of, IDA PMID:16087707; IPI PMID:16087707; IDA PMID:18640983; IEA; 1 more
- arp2: part of, IDA PMID:10588653; IDA PMID:16087707; IPI PMID:16087707; IDA PMID:18640983; 2 more
- arp3: part of, IDA PMID:10588653; IDA PMID:16087707; IPI PMID:16087707; IDA PMID:18640983; 2 more
- arc5: part of, IDA PMID:16087707; IPI PMID:16087707; IDA PMID:18640983; IEA; 1 more

GO term: Arp2/3 protein complex
A stable protein complex that contains two actin-related proteins, Arp2 and Arp3, and five novel proteins (ARPC1-5), and functions in the nucleation of branched actin filaments.
Identifier: GO:0005885
Parent terms: is a protein-containing complex; part of actin cytoskeleton
